Organism: Homo sapiens
Source: Probes & Drugs

Targets (6):
- ERBB2 (erb-b2 receptor tyrosine kinase 2): biochemical pActivity 7.0
- TRAP1 (TNF receptor associated protein 1): biochemical pActivity 6.62
- CDC37 (cell division cycle 37, HSP90 cochaperone): biochemical pActivity 7.51
- HSP90AA1 (heat shock protein 90 alpha family class A member 1): biochemical pActivity 7.29
- HSP90B1 (heat shock protein 90 beta family member 1): biochemical pActivity 7.2
- HSP90AB1 (heat shock protein 90 alpha family class B member 1): inhibitor; biochemical pActivity 7.38; cellular pActivity 7.79

Compound: Zelavespib
